AC093484.4
Homo sapiens, miEAA, NPInter mature

microRNAs (7):
hsa-miR-424-5p, hsa-miR-15b-5p, hsa-miR-103a-2-5p, hsa-miR-195-3p, hsa-miR-503-3p, hsa-miR-16-1-3p, hsa-miR-497-3p
